Organism: Homo sapiens
Source: Probes & Drugs

Targets (57):
- MAPT (microtubule associated protein tau): biochemical pActivity 4.9
- CHRM3 (cholinergic receptor muscarinic 3): biochemical pActivity 5.07
- CYP3A4 (cytochrome P450 family 3 subfamily A member 4): biochemical pActivity 4.7
- PTGS2 (prostaglandin-endoperoxide synthase 2): biochemical pActivity 5.54
- DRD2 (dopamine receptor D2): biochemical pActivity 5.16
- GLA (galactosidase alpha): biochemical pActivity 4.5
- NFO: biochemical pActivity 4.65
- SLC22A1 (solute carrier family 22 member 1): cellular pActivity 5.3
- KDM4E (lysine demethylase 4E): biochemical pActivity 4.55
- CASP1 (caspase 1): biochemical pActivity 4.8
- AR (androgen receptor): biochemical pActivity 4.66
- PMP22 (peripheral myelin protein 22): biochemical pActivity 7.07
- HPGD (15-hydroxyprostaglandin dehydrogenase): biochemical pActivity 4.45
- LMNA (lamin A/C): biochemical pActivity 5.28
- TP53 (tumor protein p53): biochemical pActivity 5.55
- MTOR (mechanistic target of rapamycin kinase): cellular pActivity 6.28
- CHRM1 (cholinergic receptor muscarinic 1): biochemical pActivity 5.1
- ABCC4 (ATP binding cassette subfamily C member 4 (PEL blood group)): cellular pActivity 5.13
- RORC (RAR related orphan receptor C): biochemical pActivity 4.7
- HSD17B10 (hydroxysteroid 17-beta dehydrogenase 10): biochemical pActivity 4.5
- KDM1A (lysine demethylase 1A): biochemical pActivity 6.06
- OPRK1 (opioid receptor kappa 1): biochemical pActivity 5.16
- NR1I2 (nuclear receptor subfamily 1 group I member 2): biochemical pActivity 4.57
- CASP7 (caspase 7): biochemical pActivity 4.8
- BLM (BLM RecQ like helicase): biochemical pActivity 4.3
- NPY1R (neuropeptide Y receptor Y1): biochemical pActivity 5.03
- GFER (growth factor, augmenter of liver regeneration): biochemical pActivity 4.79
- TBXA2R (thromboxane A2 receptor): biochemical pActivity 4.92
- ADRA2C (adrenoceptor alpha 2C): biochemical pActivity 5.55
- ADRA2B (adrenoceptor alpha 2B): biochemical pActivity 5.89
- TSHR (thyroid stimulating hormone receptor): biochemical pActivity 4.4
- HIF1A (hypoxia inducible factor 1 subunit alpha): biochemical pActivity 5.3
- RECQL (RecQ like helicase): biochemical pActivity 4.95
- KMT2A (lysine methyltransferase 2A): biochemical pActivity 4.8
- KCNH2 (potassium voltage-gated channel subfamily H member 2): inhibitor; biochemical pActivity 6.68
- LEF: biochemical pActivity 4.9
- RAD52 (RAD52 DNA repair protein): biochemical pActivity 5.17
- HTR3A (5-hydroxytryptamine receptor 3A): biochemical pActivity 5.1
- AOX1 (aldehyde oxidase 1): biochemical pActivity 5.5
- PDE4D (phosphodiesterase 4D): biochemical pActivity 5.21
- TOP2B (DNA topoisomerase II beta): inhibitor; biochemical pActivity 5.26
- TOP1 (DNA topoisomerase I): biochemical pActivity 4.13
- GABRA1 (gamma-aminobutyric acid type A receptor subunit alpha1): biochemical pActivity 4.72
- CCKAR (cholecystokinin A receptor): biochemical pActivity 4.66
- SLC29A1 (solute carrier family 29 member 1 (Augustine blood group)): biochemical pActivity 4.54
- STAT6 (signal transducer and activator of transcription 6): biochemical pActivity 4.6
- CYP1A2 (cytochrome P450 family 1 subfamily A member 2): biochemical pActivity 5.1
- BDKRB2 (bradykinin receptor B2): biochemical pActivity 5.05
- CYP2D6 (cytochrome P450 family 2 subfamily D member 6 (gene/pseudogene)): biochemical pActivity 4.99
- GMNN (geminin DNA replication inhibitor): biochemical pActivity 4.45
- THPO (thrombopoietin): biochemical pActivity 5.6
- ALDH1A1 (aldehyde dehydrogenase 1 family member A1): biochemical pActivity 4.45
- HRH1 (histamine receptor H1): biochemical pActivity 5.02
- OPRD1 (opioid receptor delta 1): biochemical pActivity 4.92
- TOP2A (DNA topoisomerase II alpha): inhibitor; biochemical pActivity 4.9
- NPSR1 (neuropeptide S receptor 1): biochemical pActivity 5.0
- APEX1 (apurinic/apyrimidinic endodeoxyribonuclease 1): biochemical pActivity 4.35

Compound: AMSACRINE
